threonine-tRNA ligase activity
Schizosaccharomyces pombe, Gene Ontology annotations

Catalysis of the reaction: ATP + L-threonine + tRNA(Thr) = AMP + diphosphate + L-threonyl-tRNA(Thr).

Identifier: GO:0004829
Synonyms: threonyl-tRNA synthetase activity
Parent terms: is a aminoacyl-tRNA ligase activity
Aspect: molecular function
Evidence codes: IBA biological aspect of ancestor; IEA electronic annotation

Genes annotated directly (2):
- SPOM_SPAC24C9.09 (threonine--tRNA (Thr) ligase): enables, IEA; IBA
- trs1 (threonine--tRNA (Thr) ligase Trs1): enables, IEA; IBA
